Organism: Rattus norvegicus
Source: Alliance of Genome Resources disease annotations
Evidence codes: IEA electronic annotation

Associated genes (1):
- Fktn (fukutin): implicated via orthology, IEA based on FKTN (Hsa)

Disease: dilated cardiomyopathy 1X
A dilated cardiomyopathy that has material basis in mutation in the FKTN gene on chromosome 9q31.
Identifier: DOID:0110444
Synonyms: CMD1X; dilated cardiomyopathy, with mild or no proximal muscle weakness
Parent terms: is a autosomal recessive disease; is a dilated cardiomyopathy
